Organism: Homo sapiens
Source: Enrichr library Azimuth 2023
Set type: marker genes of a cell type
Resource: https://azimuth.hubmapconsortium.org/

Genes (9):
- TRGC2 (T cell receptor gamma constant 2)
- CD8A (CD8 subunit alpha)
- LINC01871 (long independently transcribed non-coding RNA 1871)
- PPP2R2B (protein phosphatase 2 regulatory subunit Bbeta)
- GNLY (granulysin)
- ITGA1 (integrin subunit alpha 1)
- XCL2 (X-C motif chemokine ligand 2)
- XCL1 (X-C motif chemokine ligand 1)
- FCRL6 (Fc receptor like 6)

Set: Tonsil-L2-CD56+ Gd T
